Organism: Homo sapiens
Source: Enrichr library COVID-19 Related Gene Sets 2021
Set type: gene sets from coronavirus studies: infection signatures, host interactors and screen hits
Resource: https://maayanlab.cloud/covid19/

Genes (496):
ABCD3, ACOT13, ACTR10, ACTR6, ADAMTS2, ADAMTS6, ADH5, AIF1, AIMP1, AKTIP, ALCAM, ANKRD22, ANKRD44, ANXA1, AP1S2, ARL14EP, ARL3, ARPC2, ARPC3, ASB9, ASNSD1, ATAD1, ATG3, ATP5F1C, ATP5MG,
ATP5MJ, ATP5PB, ATP5PF, ATP6V1G1, AVIL, B2M, BANK1, BCL2A1, BET1, BEX2, BID, BIRC3, BLOC1S2, BNIP1, BRIX1, BTBD10, BTF3L4, CALHM6, CALM2, CAMLG, CAPZA2, CARD16, CASK, CASP1, CASP4,
CBX3, CCDC50, CCDC59, CCDC82, CCDC91, CCNH, CCSAP, CD1C, CD302, CD3D, CD48, CD52, CDC37L1, CENPC, CEP57, CEP63, CETN3, CFAP36, CHMP5, CIAO2A, CLC, CLEC4A, CLEC4D, CLK4, CLNS1A,
CMC1, CMC2, CNIH4, COA5, COL9A3, COMMD6, COP1, COPS5, COX6C, COX7A2, COX7A2L, COX7B, COX7C, COXFA4, CRBN, CRTAM, CRYZL1, CSTA, CUTC, CWC15, CWC22, CWF19L2, CXCL10, CYSLTR2, DAPP1,
DBI, DBR1, DCAF13, DCP2, DMAC1, DNAJC19, DNAJC8, DPH5, DPM1, DPY30, DRAM2, DRC2, DSC2, DUSP11, DYNLT3, DYRK2, EAPP, EEF1A1, EEF1B2, EIF2A, EIF3E, EIF4A2, ELP2, EMC2, EML6,
ENTPD1, ENY2, ERGIC2, ERH, ESCO1, EVI2A, FAM204A, FAM227B, FAM32A, FAS, FAU, FBXO3, FBXW7, FGL2, FLVCR1, FNTA, FRA10AC1, FXR1, GALC, GAPT, GDI2, GGCT, GHRL, GIMAP2, GIMAP7,
GLIPR1, GLRX, GMFG, GNL3, GPATCH11, GPBP1, GPR171, GPR18, GRHL1, GTF2B, GTF2F2, GZMA, HAT1, HDDC2, HEBP2, HELQ, HENMT1, HERC2, HIKESHI, HINT1, HLA-DMB, HLA-DOB, HLA-DRA, HMGB1, HMGB2,
HMGN3, HNMT, HPF1, HSBP1, HSPA14, IDI1, IFIT1, IFT20, IFT57, IFT74, IGBP1, ING4, IRAG2, ITGAE, KBTBD3, KDM3A, KHDRBS2, KIN, KLRB1, KLRC1, KLRG1, KRCC1, L3HYPDH, LARP7, LGALS2,
LGI4, LINS1, LPAR6, LRRC7, LSM3, LSM8, LYRM1, LYRM7, LYSMD2, MAGOH, MAGOHB, MAP2K6, MAP3K7CL, MCTS1, MDGA1, MED21, MED7, MIER1, MIER3, MITD1, MIX23, MKKS, MKLN1, MOCS2, MPHOSPH10,
MPP7, MPV17L, MRFAP1L1, MRPL13, MRPL22, MRPL3, MRPL32, MRPL40, MRPL45, MRPL48, MRPS18C, MRPS23, MRPS31, MRPS33, MS4A6A, MTERF1, MTIF3, MYL12B, MYNN, MYOM2, N4BP2L2, NAA20, NAE1, NAP1L1, NAPB,
NBN, NDUFA5, NDUFAB1, NDUFAF8, NDUFB2, NDUFB3, NDUFB5, NDUFS4, NDUFS5, NF1, NFYB, NGDN, NIF3L1, NIFK, NKAPD1, NMD3, NMI, NPM1, NSA2, NSMCE2, NSMCE4A, NUCB2, NUDT21, NUP35, NUP42,
OARD1, OLA1, OPN3, P2RY14, PAIP2, PARL, PCMT1, PCMTD1, PDCD10, PDZD2, PFDN4, PFDN5, PHF5A, PIAS2, PMPCB, POLB, POLG2, POLR1E, POLR2K, POT1, PPA1, PPBP, PPIG, PPIL3, PPP6R3,
PRKAA1, PSMA3, PSMA4, PSMB1, PSMC6, PTPN2, PUM3, PYROXD1, PYURF, R3HCC1L, RAB11A, RAB18, RAB2A, RAB4A, RABGAP1L, RABGGTB, RAG1, RALGPS2, RARS2, RBAK, RBIS, RBM7, RBP7, RCN2, REEP5,
RETREG1, RICTOR, RIOK2, RNF141, RNF144B, RNFT1, RPAP3, RPGR, RPL11, RPL15, RPL21, RPL22L1, RPL23, RPL24, RPL26, RPL26L1, RPL27, RPL27A, RPL3, RPL30, RPL31, RPL34, RPL35, RPL35A, RPL39,
RPL39L, RPL4, RPL41, RPL5, RPL6, RPL7, RPL9, RPLP0, RPS13, RPS14, RPS15A, RPS17, RPS18, RPS20, RPS21, RPS23, RPS24, RPS25, RPS27, RPS27A, RPS29, RPS3A, RPS6, RPS7, RPSA,
RSL1D1, RSL24D1, S100A8, SAR1B, SAT1, SAYSD1, SEC11A, SEM1, SERP1, SERPINB8, SF3B6, SH2D1A, SH3D19, SKA2, SKIC8, SLC22A15, SLC35A1, SLK, SLU7, SMC5, SMIM20, SMIM26, SMIM30, SNRPD1, SNRPD2,
SNRPE, SNRPG, SNX14, SNX2, SNX4, SRGN, SRP14, SRP9, SS18L2, SSB, STARD3NL, STXBP3, SUB1, SUMO1, SVIP, SYF2, TAF1D, TAF2, TAF7, TAF9, TASOR, TAX1BP1, TBC1D15, TBCA, TCEAL8,
TCTN1, TIMMDC1, TMA7, TMCO1, TMEM126B, TMEM167B, TMEM256, TMEM59, TNFAIP6, TNFSF13B, TNFSF15, TOMM20, TOMM7, TPT1, TRIAP1, TRIM33, TRIP11, TRMO, TSLIG1, TSN, TSNAX, TSPAN2, TTC39B, TVP23B, TXLNB,
TXNDC17, TXNDC9, UBA3, UPF2, UQCRB, UTP6, UTS2, VBP1, VCPIP1, VCPKMT, VPS29, VPS50, VSTM1, WASHC3, WDR70, WDR75, WDR89, XPA, ZC3H15, ZCCHC10, ZDHHC2, ZFAND1, ZFP14, ZFP3, ZMAT3,
ZNF14, ZNF227, ZNF230, ZNF253, ZNF267, ZNF277, ZNF280D, ZNF302, ZNF32, ZNF354A, ZNF383, ZNF480, ZNF586, ZNF587B, ZNF613, ZNF638, ZNF770, ZNF781, ZNF83, ZNG1A, ZNG1B

Set: Top 500 down genes for SARS-CoV-2 middle-stage infection in human female blood from GSE161731
Study: GSE161731
